CASGID syndrome
Caenorhabditis elegans, Alliance of Genome Resources disease annotations

A syndrome characterized by an elevated glutamate to glutamine ratio and impaired intellectual development with the variable features of infantile cataract, skin abnormalities, seizures, and progressive spastic quadriplegia that has material basis in heterozygous mutation in the GLS gene, which encodes glutaminase, on chromosome 2q32.

Identifier: DOID:0061156
Synonyms: CASGID; infantile cataract, skin abnormalities, glutamate excess, and impaired intellectual development
Parent terms: is a autosomal dominant disease; is a intellectual disability; is a syndrome; is a cataract; is a Skin Abnormalities; is a amino acid metabolic disorder
Evidence codes: IEA electronic annotation

Associated genes (3):
- glna-1 (glutaminase): implicated via orthology, IEA based on GLS (Hsa)
- glna-2 (Putative glutaminase 2;glutaminase): implicated via orthology, IEA based on GLS (Hsa)
- glna-3 (Putative glutaminase 3): implicated via orthology, IEA based on GLS (Hsa)
